Organism: Homo sapiens
Source: DisGeNET, all sources
Class: Disease or Syndrome

Score 0.3 or more (3):
CASR PTH POMC

Score 0.1 to 0.3 (53):
VDR, GNAS, TRPM6, GNA11, TBX1, RMRP, SLC12A3, STX16, GCM2, ORAI1, ACADVL, ARVCF, BTK, CAV1, CLCN7, CLCNKB, COMT, GP1BB, HADHA, HADHB, HLA-DQA1, HLA-DQB1, PDE4D, PIK3C2A, PPM1B,
PRKAR1A, RREB1, SLC3A1, SLC4A1, TBCE, HIRA, UFD1, TNFSF11, ADAMTS3, PREPL, SEC24C, SEMA3E, FARSB, TCIRG1, OSTM1, SNX10, FOXP3, CHD7, IFT122, FAM111A, ALG12, FAT4, CAMKMT, PLVAP, CCBE1,
GNAS-AS1, UBR1, JMJD1C

Score below 0.1, mostly text-mined (38):
HPT, ALB, CYP27B1, DGCR, FGF23, STIM1, TCF21, KL, CORO7, ADH1A, ADH1B, ATP12A, ATP2B1, ATP4A, CALCA, CD36, CRP, CTLA4, CYP2B6, GPT, LRP2, PDCD1, PER1, PKD1, PKIB,
PTHLH, RET, SRY, TSC2, NUAK1, MICU1, CLDN16, DDIT4, CHDH, TRPV6, COASY, PTRH1, NPS

Disease: Hypocalcemia
UMLS: C0020598
